Relations of Homo sapiens EDN2 in curated interaction databases, through Pathway Commons

EDN2 interacts with CMA1 (HPRD) [PMID 9675146]; KEL (HPRD) [PMID 10438732]; MME (HPRD) [PMID 2201681].